Organism: Homo sapiens
Source: Enrichr
Each entry lists genes mapped to variants associated with a trait.

INTESTINAL PERMEABILITY MEASUREMENT: KCNJ6, ASIC2, STAB2, PID1, GRIN3A, LMTK1, RAB28
ALZHEIMERS DISEASE IN HYPERTENSION: NRSN1, GRIN2B, APOC1, BCAM, NECTIN2, SLC2A13, APOE, TOMM40
CHRONIC CENTRAL SEROUS RETINOPATHY: PITPNC1, CD46, GATA5, MEGF6, CFH, RORA, ARFGEF1
FASTING GLUCOSE CHANGE (LONG-TERM): GRM8, SSB, WRN, HCRTR2, SLC35B3, SEPTIN9, LRATD1, BAMBI
LEFT VENTRICULAR EJECTION FRACTION: TTN, MTSS1, BAG3, CLCNKA, TMEM40, CCDC141
BREAKFAST SKIPPING: METTL4, YWHAB, ZNF804A, YTHDF3, RIMS4, FGF21
CEREBROSPINAL FLUID STREM-2 LEVELS: MAP7, MS4A4A, RNF187, MS4A6A, ASIC4
OPTIC NERVE MEASUREMENT (CUP AREA): ESRRG, DENND2A, NMUR2, RFTN1, SCFD2, ATOH7, PDE2A
HEPATITIS C INDUCED LIVER FIBROSIS: TULP1, PKD1L1, RNF7, MERTK, GLT8D2
THYROID PEROXIDASE ANTIBODY LEVELS: SH2B3, KALRN, ATXN2, TPO, PTPN22
CORTICAL SURFACE AREA (GLOBAL PC1): TFDP2, RPEL1, CENPW, HMGA2, CRHR1, NSF, ARHGAP27, WNT3
ALZHEIMERS DISEASE (SURVIVAL TIME): ALDH4A1, PKNOX2, CCDC85C, NCKAP5, NARS2, GAB2, IL19, SDR9C7
RECURRENCE OF MILD MALARIA ATTACKS: PTPRT, MYLK4, SYT16, PTPRM, KNDC1
HEEL BONE MINERAL DENSITY VARIANCE: GREM2, STARD3NL, WNT16, TMEM135, ESR1, CCDC170
MACROVASCULAR COMPLICATIONS IN T2D: RPS6KA2, F5, CCDC146, NAT8, PDE4DIP, ZNF519
CUTANEOUS MASTOCYTOSIS (CHILDHOOD): RPTN, CYP2B6, PRPF31, ABCA2, POLQ, OR51Q1
POSTPRANDIAL TRIGLYCERIDE RESPONSE: GABRB3, FAF1, MEIS2, LIPC, CNTNAP2, TGFBR2
GOUT VS ASYMPTOMATIC HYPERURICEMIA: ADH1B, SLC22A11, ABCG2, SLC2A9, GCKR, MEPE
WHITE BLOOD CELL COUNT (MONOCYTE): ACKR1, GSDMC, JUND, FLT3, ITGA4, LPAR1
DIETARY MACRONUTRIENT INTAKE: FUT2, IZUMO1, TANK, FTO, RASIP1, RARB, FUT1, FGF21
DIMENSIONAL PSYCHOPATHOLOGY (NEG): NOX3, CLDN20, TFB1M, MACROD2, CDH13, RTCB, RFPL3, TIAM2
TRANSVERSE TEMPORAL CORTEX VOLUME: RGS6, CFAP95, RAD18, UNC13C, ASTN2, HGF
MATRIX METALLOPROTEINASE-8 LEVELS: S100A12, CFHR5, S100A9, CFHR1, CFHR4, S100A8, CFH, ASPM
SUICIDE IN BIPOLAR DISORDER: CCDC7, TMX3, ITGB1, IL7, PENK
PHOSPHOLIPID LEVELS IN MEDIUM HDL: ACAA2, MYO5B, LIPG, SKA1, MAPK4
ESOPHAGEAL CANCER (SQUAMOUS CELL): HEATR3, SMG6, XBP1, CHEK2, HAP1, PTPN2, ST6GAL1
CLOZAPINE-INDUCED MYOCARDITIS IN SCHIZOPHRENIA: SIX3, SIX2, ADAM7, EFHC1, GNA15
DEPRESSION AND ALCOHOL DEPENDENCE: OPA3, MICU3, FAF1, WDR7, SPATA13, OXTR
RESPONSE TO PLATINUM-BASED AGENTS: FOXC1, GMDS, ITGA1, PELO, TAC1
PNEUMOCONIOSIS IN SILICA EXPOSURE: CPSF6, MDM2, LAMB1, CNTN1, CPM, PDZRN4
WAIST CIRCUMFERENCE ADJUSTED FOR BMI IN INACTIVE INDIVIDUALS: LIN28B, VEGFA, TSEN15, ADGRG6, ZBTB38, SPAG17, HACE1
NEONATAL TOTAL 25-HYDROXYVITAMIN D LEVELS (MATERNAL GENETIC EFFECT): PKN2, TEKT5, MKLN1, DOK6, PCDH17, DIAPH3
SMOKING STATUS (CURRENT VS MIXED): CHRNA2, CYP2A6, DRD2, DBH, FAM163B, TMPRSS5
MASTOCYTOSIS (KIT D816V POSITIVE): SLC7A10, CEBPA, VEGFC, TRABD2B, CACNA1H, NEIL3, TBL1XR1, LRRC4C
LUNG CANCER (SMOKING INTERACTION): GNG2, SMAD6, FRMD6, SMAD3, NID2
NEUTROPHIL COUNT IN HIV-INFECTION: CADM3, IFI16, ACKR1, PYHIN1, AIM2
OPIOID DEPENDENCE (TIME TO EVENT): BMPR1B, MAPK8, GRIN2B, FTO, AASS, KRT8
BP TRAITS (MULTI-TRAIT ANALYSIS): PLEKHG1, GPR20, FRMD3, CDH17, ULK4, EVX1, TCF21, IGFBP3
TEMPOROMANDIBULAR JOINT DISORDER: SP4, DMD, BAHCC1, SGCA, TSPAN9
HIGH CHROMOSOMAL ABERRATION FREQUENCY (CHROMATID TYPE): TXNDC5, SEMA6A, GABBR2, CSMD1, TMEM132C

Collection: GWAS Catalog 2025
